GO term: chloride transmembrane transporter activity
Species: Escherichia coli K-12
Database: Gene Ontology annotations
Description: Enables the transfer of chloride ions from one side of a membrane to the other.
Identifier: GO:0015108
Synonyms: chloride ion transmembrane transporter activity
Parent terms: is a monoatomic anion transmembrane transporter activity
Child terms with annotated genes: chloride channel activity (2); chloride:monoatomic cation symporter activity (2); chloride:proton antiporter activity (1)
Aspect: molecular function
Evidence codes: IEA electronic annotation

Genes annotated directly (3):
- clcB (putative chloride:H(+) antiporter ClcB): enables, IEA
- yfeO (putative transport protein YfeO): enables, IEA
- clcA (chloride:H(+) antiporter ClcA): enables, IEA

Further genes annotated to more specific terms (3):
- trkH (K(+) transporter TrkH)
- trkG (Na(+)-dependent K(+) transporter TrkG)
- yneE (PF01062 family inner membrane protein YneE)
